Set: BL5646 (ANKIB1)
Species: Homo sapiens
Database: Harmonizome dataset NURSA Protein Complexes
Set type: protein complex
Association: protein-protein complex associations by identification of protein in complex recovered using IP-MS
Measurement: protein complex by immuno-precipitation followed by mass spectrometry

Genes (136):
CCT7 TRIM21 UNC13B TUBA1C EPSTI1 CUL5 ACTB ANKIB1 DYTN ATXN10 EEF1A2 CCT2 TUBA4A GTF2I CDC5L CDK5 XRCC5 SMARCE1 RNF114 TBC1D4 ENO1 HSPA8 EIF4A3 RBBP4 NELFB
LOC399715 TPR SHC1 CUL4A PFKP PDIA6 RPS4X HSPA2 KIFC1 DDX17 PUF60 CCT3 FEN1 DDX39A API5 C3P1 C4B DIAPH1 PTBP1 HSPA5 NPM1 HSPB1 TCP1 POLDIP3 GTF3C5
EEF1A1 LDHA SFPQ P4HTM TUBB4B PSMC2 HSP90AB1 RANGAP1 HSPA1B HSPD1 PDXDC1 AHSA1 GCC1 TUBB6 KPNA1 DPYSL2 HSPA1A CUTA TUBA3E MAD1L1 GLRX3 C2CD5 MAGED2 UBAP2L PSMC5
TUBB NUCLEOLIN PDHX PCBP1 CCT5 KIF2C SMC4 KIF2A PCBP2 RFC2 NUDC TRIP13 CEP170 TACC3 MYH9 RCC2 FIBP TKT RPS3 NASP LMNA RNH1 TOP2A YWHAB CSE1L
PCMTD1 RFC4 WDR62 KPNB1 RAVER1 FASN IQGAP1 VIM SYCP2L ARHGAP1 NIBAN2 U2AF1 DYNC1LI1 HRNR CCT8 HNRNPK C9orf40 NDRG1 TUBB2A EEF1G HSP90AA1 CRBN DCD EPRS1 CCAR2
CCT4 DNM1L DLAT TRIM28 GCN1 TRIM33 TUBA1B SPACA7 FHL3 HSPA6 PHGDH
